gastrointestinal stromal tumors
Homo sapiens, Harmonizome dataset GAD Gene-Disease Associations

Set type: disease
Association: gene-disease associations curated from genetic association studies
Measurement: genetic association by data aggregation from genome-wide association and other genetic association studies

Genes (17):
CASP2, CASP8, CASP4, HMOX1, NRAS, KRAS, KIT, CASP5, CASP10, CASP14, CASP3, BRAF, CASP7, CASP6, CASP9, PDGFRA, CASP1
